Gene set: gp6
Organism: Homo sapiens
Source: Harmonizome dataset GeneRIF Biological Term Annotations
Set type: biological term
Association: gene-biological term associations from literature-supported statements describing functions of genes
Measurement: association by literature curation
glycoprotein VI (platelet). This gene encodes a platelet membrane glycoprotein of the immunoglobulin superfamily. The encoded protein is a receptor for collagen and plays a critical role in collagen-induced platelet aggregation and thrombus formation. The encoded protein forms a complex with the Fc receptor gamma-chain that initiates the platelet activation signaling cascade upon collagen binding. Mutations in this gene are a cause of platelet-type bleeding disorder-11 (BDPLT11). Alternatively spliced transcript variants encoding multiple isoforms have been observed for this gene. [provided by RefSeq, Dec 2011] (NCBI Entrez Gene Database, 51206)

Genes (2):
- GP1BA (glycoprotein Ib platelet subunit alpha)
- GP6 (glycoprotein VI platelet)
